MED12 (mediator complex subunit 12)
Homo sapiens, ChIP-Atlas target genes

Method: ChIP-seq peaks within 5 kb of the transcription start site, averaged over public experiments; at most 1,000 genes are listed

Genes ranked by mean peak score (1000):
GBA1, WWOX, SIRT4, WDR74, INO80C, SMARCD2, FER1L5, TMEM107, KANSL3, BTRC, POLDIP3, PAXBP1, FBXO46, STX6, MRPL45, SCNM1, LYSMD1, INTS10, H4C3, H1-6, PPP1R13L, TMEM59, PPP6R1, ING4, UNK,
TSSC4, RNF151, PNKD, AAMP, C1orf159, MRPL24, JOSD2, ASPDH, TBL3, SYT7, SNX17, EIF2B4, PRKCSH, ODAD3, SYNGR4, H3-3B, ZFYVE28, PA2G4, SIRT2, NFKBIB, TMEM160, PAFAH2, AURKAIP1, CDC25C, PES1,
POLR1G, SKIC2, NELFE, MICOS13, HSD11B1L, CTU1, MTRNR2L2, MSH3, DHFR, TMEM208, FBXL9P, DDX23, CDIPT, NFATC2IP, NUMA1, LRTOMT, KLF1, GCDH, INTS4, CALR3, C19orf44, C19orf67, MAMSTR, PTPN6, XPO6,
TRAF7, NME1-NME2, NME1, DCAKD, TOR2A, C12orf57, FDXR, UQCC4, CCNT1, AP2S1, SNX15, EMILIN1, FAM222A, ZBTB4, SF3B5, CIC, KBTBD6, SLC35G6, TEPSIN, NDUFAF8, PPIB, DNM2, POLR2A, TSNAXIP1, RANBP10,
SLX1B, SLX1A, BOLA2B, BOLA2, RFX1, CACTIN, DESI2, DLG4, SH2B1, RMND1, DCPH1, MARS1, ARHGAP9, PTBP1, RPL27, WBP2, RAB6A, TNFAIP1, IFT20, ZNF219, GRWD1, RNF224, CYSRT1, USHBP1, RETSAT,
TRNAU1AP, HEXIM2, RAP2A, BABAM1, ZNF446, KAT7, TJP3, RNF208, MMACHC, CCDC163, LIME1, IFRD2, ILF3, SYMPK, FOXA3, PPME1, C2CD3, ZNF384, TERF2, TMEM253, KATNB1, FEM1A, ACADVL, SLC35E2A, BANP,
H4C15, H4C14, CXXC1, FAM53C, UBE2Q1, LMNA, TRAPPC3, OGA, CCDC59, BAIAP2, PHRF1, DDX49, COPE, TUFM, BOLA2-SMG1P6, GSPT1, PHF13, ATP5MC1, DUX4, DPP9, RCN3, ULK4, RACGAP1, PSMD3, LMAN2,
TSKS, AP2A1, SLC17A7, PTCD3, POLR1A, TULP2, NUCB1, NOP53, DMWD, TSNAX, CHCHD5, SLC25A45, WBP1L, RWDD1, ARMC5, SCAF1, RRAS, DRAP1, C11orf68, RBBP5, WDPCP, MDH1, FARSA, CALR, NOLC1,
PROSER3, HSPB6, FRMD8, SF3B2, GAL3ST3, TRIP10, GPR108, STAU1, ADSS2, SEL1L, POLRMT, ING3, NPRL2, CYB561D2, TFPT, PRPF31, POR, CNOT1, SLC35B1, EIF3D, LRFN3, ZBTB45, RPS6KB2, PDE4A, PRRG2,
NOSIP, CFAP99, ACAP2, GGA1, KBTBD7, PCNX3, MAP3K11, CAND1, TMTC3, CEP290, AHCTF1, NMT1, MGRN1, L3MBTL2, IPO13, MIGA2, WBP1, INO80B, TMEM222, RPS12, FAM187A, EFTUD2, DNAAF19, LRRC45, CENPX,
HMGB1, PHF5A, ACO2, PRR14, RAB5C, FAM185A, SMG5, MTRNR2L1, UCKL1, TMEM79, FLYWCH1, COX14, DOLPP1, CCDC174, AP2M1, CDK12, UFSP2, CFAP96, KHSRP, FDPS, CHMP4B, RAB5B, NDUFS7, TLE4, CNPY2,
USPL1, SSBP1, DEDD, DCAF1, CLP1, QTRT2, CCDC191, YJU2, PPP1R12C, H2AX, DHX8, MRPS23, PHF23, CLPB, H2BC4, H2AC6, C19orf53, TSACC, CCT3, LMAN2L, MAPKAPK5, KPTN, GABARAP, RPS3A, CCDC146,
EMP3, UQCRH, LRRC41, SLC25A44, ZC3H10, RPL41, TSPAN4, POLR2L, TMEM70, ELOC, EPS15, HEXIM1, UBA52, PRCC, UTP18, MBTD1, HSPH1, MRPL34, DDA1, IPO4, TUT1, CWC25, BUB1B, ZNF764, ZBTB7B,
KLHDC10, STRIP1, PSMD2, SMG6, GOLGA5, FRG2C, SPATA24, CRIP1, USP3, TMEM127, CIAO1, WDR81, SYT5, ZCWPW1, MEPCE, CHCHD3, MAD2L1BP, CLUH, NEMP1, INTS9, HMBOX1, SASS6, PPP4R3B, NUF2, ARHGAP19,
RFX2, FAIM, ARRDC4, MFN2, NR6A1, ATF7-NPFF, ATF7, DNAJB4, TSN, SDE2, RER1, MORN1, SLC25A19, DNAJB1, CYTH2, ZFPL1, CATSPERH, CDCA5, TAF6, CNPY4, VTA1, NMBR, ATG4C, GTF2H4, TMEM91,
B9D2, H4C12, AP2B1, MYL11, UBXN4, SSR3, SPATC1L, USP48, FBXO48, ASXL1, APLF, SNX16, AMN1, CFAP410, SRCAP, LOC730183, TRAPPC6A, BLOC1S3, RTEL1, IQCH, AAGAB, IPPK, LUC7L, KIFC1, TOP3A,
SMCR8, TBC1D10B, ETFDH, C4orf46, STMN3, UBALD1, SCRIB, TMEM115, ZNF84, ZCCHC8, RPL32, ZBTB3, HSPA9, NKIRAS1, GALM, CA11, EMSY, CCDC77, TBC1D17, AKT1S1, NOP14, GRK4, STX4, INCENP, CSTF1,
COPS7A, AURKA, ERCC1, AP3D1, AHCYL2, RBL1, PCM1, ASXL2, C6orf89, FAAP24, CEP89, TOM1L2, DRC3, ATF3, SLC35A4, APBB3, STARD10, RPL12, LRSAM1, NOP16, HIGD2A, ZNF576, RPL18A, IRGQ, SLC39A1,
COPS4, CAPN10, MVB12A, TEDC1, LNPEP, TMEM94, SLC37A1, PPRC1, PPP6C, DVL2, TOMM40L, APOA2, KMT5C, RNF225, RANGAP1, PIDD1, CALCOCO1, GATAD2A, VPS29, RAD9B, HSP90B1, LTA4H, EP300, RAB8A, NAA38,
CCDC90B, PABPC1, RSPH1, FBXW7, PEMT, MYL6B, MRPL54, APBA3, DUS3L, KIF22, CKS2, ARMH3, PHB1, UFD1, CDC45, EHD1, ZNF444, PODNL1, DCAF15, EIF4A3, DUSP7, MYO9B, HAUS8, FNTB, CCDC28A,
ATXN7L2, SKA2, PRR11, GET4, FBXL19, LARS1, BUB3, SGF29, DSTYK, ARID1A, MEA1, KLHDC3, SLC60A2, ASPSCR1, SPATA13, PHB2, ELL, TECR, NTAN1, AHCY, FZR1, PLD3, DOHH, E4F1, SSBP2,
SP2, CYBC1, SZRD1, GPR137, PAK1IP1, C6orf52, MZF1, TOR1A, SLC33A1, CIPC, ZSWIM8, MPV17L2, CHCHD1, THRAP3, KDM4B, YARS1, S100PBP, NAA35, SRSF7, EFEMP2, TUBB4B, SUPV3L1, DRC9, DNAJB12, CDK11B,
PDCD6, DNAJA3, SMPD3, POLG, ZNF524, WDR46, PFDN6, CDC25A, SUGP1, ST3GAL2, MAU2, HAX1, B3GALNT2, PSMD8, FIZ1, TMEM88, OGG1, TCEA2, POLE3, C9orf43, GID4, ATPAF2, RAB1A, ZFYVE1, SPHK2,
RPL18, ZNFX1, H4C8, GTF2H3, EIF2B1, CRTC2, CCDC61, CYB5D1, KNTC1, RPL23A, RAB34, CHMP5, BAG1, CTDP1, KCTD5, RPL3, GSG1, CCDC124, PHF12, ZMYND10, UBAC1, INAFM2, HPD, PTEN, KLLN,
SETD3, CCNK, ASB2, WASF1, CDC40, PSMD9, NUDT2, NDUFV1, KLHL18, KIF9, CARS1, ZNF324B, IBA57, FLAD1, RPS27, RAB13, CDC6, SLC35E2B, STAT2, APOF, STUB1, CLN3, APOBR, FAM76A, SLC39A13,
RNF139, CEP164, SPSB3, TIMM13, TRAPPC6B, PNN, NDST2, ZNF668, ZNF646, VPS35L, RPIA, TBC1D23, MARCHF9, CDK4, MRPL38, KIF24, MTRF1, RPS19, BRCA1, POLR2E, HSPE1-MOB4, HSPE1, HSPD1, PRKACA, PPP5D1P,
CALM3, SH3BP5L, PEX16, LARGE2, RPL35A, ESCO2, PARK7, CDK11A, TRIP4, FGF11, PTMA, OVCA2, ATR, MEIOSIN, ATG101, CHD8, CSNK1G2, CLDND1, NUDCD1, NCLN, TMEM205, TARDBP, CCDC159, SF3B6, FAM228B,
PAF1, TMEM101, USP35, KCTD21, VCPIP1, LRCH4, FBXO24, C8orf44-SGK3, PMM1, ZNF473, VRK3, SMARCAL1, STRN, LRPPRC, CCDC30, CAPG, PKD1, TMUB2, RPL13A, ECT2, ZDHHC5, VPS37C, EXO1, MBD6, DDIT3,
GSK3A, SPC25, TMEM102, CARM1, ARID5A, SRR, EXOSC5, BCKDHA, CNOT3, CCDC86, SAMD4B, H4C4, VIRMA, SP4, AMD1, PTPN1, HIKESHI, VKORC1, ITSN1, CRYZL1, PRUNE1, MINDY1, SIVA1, GUK1, PPP1R11,
BOLA1, UBE4B, SIRT6, ANKRD24, PPP4R3A, RBM6, NAPA, PPP2R1A, OXNAD1, DPH3, WDFY2, B3GAT3, RABL2B, EIF2B2, ZMPSTE24, GIT2, ANKRD13A, USP32, MED15, SLC3A2, KAT8, MCM3, EEF1A1, SACK1E, DYNLL1,
SIT1, C19orf47, TPR, ODR4, TRUB2, COQ4, TBX6, GALE, DGAT1, EIF1B, TTLL5, ERG28, ABL1, RPS3, UBE2S, RALGDS, ATAD3A, SERTAD1, DENR, FIS1, ZNF3, ATG2A, CBX8, VIPAS39, AHSA1,
EXD1, CHP1, PANK3, PPP2R5B, NFKBIL1, ATP6V1G2, RUVBL2, GYS1, MOSPD3, TRAK2, STRADB, SUCLG1, TIGD5, EEF1D, TMEM245, ABCB8, COX7C, SETMAR, RPS26, ZNF277, DOCK4, YPEL3, DDX42, CCDC47, XPNPEP3,
ST13, HYAL2, TM9SF4, LUC7L2, CLPTM1, EIF1AD, BANF1, GPKOW, CCDC200, POLR3F, DZANK1, PARD6B, PER1, TMEM52, CALML6, ZNF8, C2orf42, VPS4B, TOMM40, NPAS1, TOR1AIP2, TOR1AIP1, BCL2L12, SBF1, BOD1,
RASIP1, TARBP2, MAP3K12, SUCO, RNF103-CHMP3, RMND5A, DNAJC14, RPA2, MDM2, SNRPD2, QPCTL, ZNF132, TIMM22, NFYC, FAM168A, POC1A, MKKS, SLX4IP, ZC3H11A, DIAPH1, SLC6A9, P4HB, CRADD, HGS, ARL16,
RAPGEF6, MCHR1, EIF4A1, CCDC9, MTMR4, PSMC4, RABL2A, SERP1, EIF2A, LMBRD1, KIF1C, INCA1, USP36, G3BP1, CBARP, ATP5F1D, COA6, ANKRD39, IFT70B, EGLN2, LOC100289561, PRKCI, MBD4, IFT122, WDTC1,
ORMDL3, ARID3B, DIABLO, LYNX1-SLURP2, LYNX1, CCDC150, SYNGAP1, CUTA, REEP6, PCSK4, UBQLN4, LAMTOR2, WDR43, SAC3D1, SCAND1, NAT10, PDAP1, GPANK1, CSNK2B, BUD31, HDGFL2, PSMD1, STIP1, BORCS7, EVI5L,
NCDN, KIAA0319L, ANAPC11, ALYREF, LRRC23, TTC33, METTL1, EEF2, EEF1AKMT3, ZDHHC12, COPZ1, UBXN6, PGM2L1, FOS, COPS7B, ABI1, GTF2IRD2B, CSRNP2, CTCF, TTI2, PMVK, NR1H3, ACP2, KCNN1, ZNF862,
BSG, SHKBP1, PIGU, GNA13, PUF60, METTL13, TLN1, CREB3, MEMO1, SESN1, BIRC5, UBB, RPL8, WDR97, NDUFS2, MAF1, ZNF497, YWHAG, ATG9B, SNX1, CIAO2A, THAP11, NUTF2, ZW10, ZNF688,
RPL22, C6orf47, ELP6, DNAJB2, ADAMTS4, TOGARAM1, KLHL28, GOLGB1, WDR53, FBXO45, TTLL4, HSPA13, SCAMP3, USE1, ISOC2, LENG1, ZNF34, PCBP2, RPS14, PDE6D, TMEM18, CYCS, EIF2S2, SNAP29, PI4KA,
ZBED6, BZW1, SWI5, GOLGA2, PSMD11, MYORG, SPMIP6, MTCH1, CCNL2, GTPBP2, CASP8AP2, SBNO1, DAXX, UBFD1, EARS2, GLIPR1L1, CDKN1A, VRK1, PSMA1, BZW2, ANKMY2, MLEC, ZBTB22, IFT172, IARS2
